GO0004675 transmembrane receptor protein serine threonine kinase activity
Homo sapiens, miEAA, miRWalk GO mature

microRNAs (40):
hsa-miR-98-5p hsa-miR-142-3p hsa-miR-128-3p hsa-miR-372-3p hsa-miR-15a-5p hsa-miR-124-3p hsa-miR-335-5p hsa-miR-20a-5p hsa-miR-148a-3p hsa-miR-17-5p hsa-miR-92a-3p hsa-miR-93-5p hsa-miR-302b-3p hsa-miR-125b-5p hsa-miR-204-5p hsa-miR-186-5p hsa-miR-182-5p hsa-let-7c hsa-miR-19b-3p hsa-let-7a-5p hsa-let-7c-5p hsa-miR-210-3p hsa-miR-19a-3p hsa-miR-130b-3p hsa-miR-197-3p
hsa-miR-18a-5p hsa-miR-10a-5p hsa-miR-192-5p hsa-miR-7-5p hsa-miR-16-5p hsa-miR-21-5p hsa-miR-26a-5p hsa-miR-455-3p hsa-miR-130a-3p hsa-miR-590-5p hsa-let-7d-5p hsa-miR-140-5p hsa-miR-24-3p hsa-miR-26b-5p hsa-miR-101-3p
